Set: Primary Cutaneous Lymphoma
Species: Homo sapiens
Database: Harmonizome dataset DisGeNET Gene-Disease Associations
Link: https://www.disgenet.org/browser/0/1/0/C1302772
Set type: disease
Association: gene-disease associations curated from genetic association studies
Measurement: genetic association by data aggregation from genome-wide association and other genetic association studies

Genes (18):
- ACVRL1 (activin A receptor like type 1)
- ALK (ALK receptor tyrosine kinase)
- CASP1 (caspase 1)
- CD44 (CD44 molecule (IN blood group))
- ERBB3 (erb-b2 receptor tyrosine kinase 3)
- JAK1 (Janus kinase 1)
- MALT1 (MALT1 paracaspase)
- NCAM1 (neural cell adhesion molecule 1)
- NFKB2 (nuclear factor kappa B subunit 2)
- NPM1 (nucleophosmin 1)
- SLPI (secretory leukocyte peptidase inhibitor)
- SMUG1 (single-strand-selective monofunctional uracil-DNA glycosylase 1)
- STAT1 (signal transducer and activator of transcription 1)
- TARP (TCR gamma alternate reading frame protein)
- TNFRSF8 (TNF receptor superfamily member 8)
- TOX (thymocyte selection associated high mobility group box)
- TRG (T cell receptor gamma locus)
- TSC22D3 (TSC22 domain family member 3)
